Compounds and their targets, Probes & Drugs
Organism: Homo sapiens
Each line gives the genes, then the name.

CTSB (biochemical pActivity 4.64); CTSS (biochemical pActivity 4.89) -> Cbz-Ile-Pro-Ala-LeuVSMe
CTSB (biochemical pActivity 4.7); PSMB5 (biochemical pActivity 8.21); CTSS (biochemical pActivity 5.52) -> Cbz-Glu(OtBu)-Ala-LeuVSMe
CTSB (biochemical pActivity 4.72); CTSS (biochemical pActivity 6.06); CTSL (biochemical pActivity 6.16) -> PD168998
CTSB (biochemical pActivity 4.75); PSMB5 (biochemical pActivity 7.62); CTSS (biochemical pActivity 5.15) -> Cbz-Ile-t-ButylhomoGlu-Ala-LeuVSMe
CTSB (biochemical pActivity 4.81); RHODESAIN (biochemical pActivity 5.35); CTSL (biochemical pActivity 4.95) -> S-propyl propane-1-sulfinothioate
CTSB (biochemical pActivity 4.96); CTSL (covalent; biochemical pActivity 6.0) -> PD128854
CTSB (biochemical pActivity 5.03) -> Z-Phe-Ala-diazomethylketone
CTSB (biochemical pActivity 5.14); CAPN1 (cellular pActivity 7.52) -> CHEMBL69715
CTSB (biochemical pActivity 5.14); CTSS (biochemical pActivity 7.0) -> PD138322
CTSB (biochemical pActivity 5.16); CAPN2 (biochemical pActivity 7.39); CAPN1 (biochemical pActivity 6.85) -> Calpain Inhibitor XI
CTSB (biochemical pActivity 5.17); CTSS (biochemical pActivity 7.05) -> PD138323
CTSB (biochemical pActivity 5.23); RHODESAIN (biochemical pActivity 6.0); CTSL (biochemical pActivity 4.98) -> S-hexyl hexane-1-sulfinothioate
CTSB (biochemical pActivity 5.24); CTSS (biochemical pActivity 9.0); CTSL (biochemical pActivity 5.34) -> PD080893
CTSB (biochemical pActivity 5.28); CTSL (biochemical pActivity 6.16); CTSK (inhibitor; covalent; biochemical pActivity 8.0) -> PD195082
CTSB (biochemical pActivity 5.45); CTSK (inhibitor; covalent) -> PD193392
CTSB (biochemical pActivity 5.64); CAPN2 (biochemical pActivity 5.77) -> PD138512
CTSB (biochemical pActivity 5.76); CAPN1 (biochemical pActivity 7.26); CAPN2 (biochemical pActivity 7.17) -> PMID20690647C5a
CTSB (biochemical pActivity 5.77); RHODESAIN (covalent; biochemical pActivity 7.42); CTSL (biochemical pActivity 6.9) -> PD224759
CTSB (biochemical pActivity 5.8); PSMB5 (biochemical pActivity 6.92); CTSS (biochemical pActivity 5.16) -> Ac-hPhe-Leu-Ala-LeuVSMe
CTSB (biochemical pActivity 6.07); CTSS (biochemical pActivity 6.82); PSMB5 (biochemical pActivity 7.46) -> Ac-hPhe-Leu-Phe-LeuVSMe
CTSB (biochemical pActivity 6.43); CAPN2 (inhibitor; biochemical pActivity 7.82); CAPN1 (biochemical pActivity 5.96) -> PMID8831774C19
CTSB (biochemical pActivity 7.1) -> CA-074 methyl ester
CTSB (biochemical pActivity 7.18); CTSL (biochemical pActivity 7.08); CAPN1 (biochemical pActivity 6.4) -> Z-FF-FMK
CTSB (biochemical pActivity 7.4) -> E 64c
CTSB (biochemical pActivity 7.75) -> NSC 334018
CTSB (biochemical pActivity 8.64) -> PD129560
CTSB (biochemical pActivity 9.0); CAPN1 (biochemical pActivity 8.47) -> Ac-Leu-Leu-Norleucinol
CTSB (cellular pActivity 5.52); CTSC (covalent; biochemical pActivity 8.23; cellular pActivity 8.23) -> PD169622
CTSB (covalent) -> PD139323
CTSB (covalent) -> PD139324
CTSB (covalent) -> PD139325
CTSB (covalent) -> PD139326
CTSB (covalent) -> PD139327
CTSB (covalent) -> PD139328
CTSB (covalent) -> PD139329
CTSB (covalent) -> PD139331
CTSB (covalent) -> PD139332
CTSB (covalent) -> PD139333
CTSB (covalent) -> PD168600
CTSB (covalent) -> PD168601
